# adenohypophysis morphogenesis (GO:0048855)

Organism: Danio rerio
Source: FishEnrichr library GO Biological Process GeneRIF
Set type: genes linked to the term through PubMed papers that mention both

Genes (9):
- gata2a (GATA binding protein 2a)
- fgf3 (fibroblast growth factor 3)
- dmrta2 (DMRT like family A2)
- ghrl (ghrelin and obestatin prepropeptide)
- foxe3 (forkhead box E3)
- sox4b (SRY-box transcription factor 4b)
- pitx3 (paired-like homeodomain 3)
- eya1 (EYA transcriptional coactivator and phosphatase 1)
- pomca (proopiomelanocortin a)
